Organism: Homo sapiens
Source: Enrichr library Rummagene signatures
Set type: gene sets mined from supplementary tables of open-access papers
Resource: https://rummagene.com/

Labelled up (86):
SESN1, MGRN1, ZNF266, CHST14, PANK1, USP15, SCRIB, ZNF561, KLHL12, SMAD5, TRIM32, BCL9L, TNFRSF10A, TANC1, VCAN, CYFIP2, CSNK1G1, STX6, MON2, CMBL, CPEB2, TMEM63B, FCHO2, TP53INP1, CDC42SE1,
LIMA1, CFLAR, ZC3HAV1, YAP1, TLR3, PPFIBP1, PPM1D, ACER2, F5, AGBL5, SCN2A, TGS1, LNPEP, XPC, GNAS, TMEM131, POLH, TNFRSF10C, PBLD, APAF1, EPM2AIP1, TNFRSF10D, FBXW7, UQCC1, AKAP9,
TNFRSF10B, MBD5, GCH1, ARHGAP42, LPXN, MFAP3L, ARFGEF2, ZNF562, PPP4R3A, SUPT7L, SOCS4, PARD6B, REV3L, ASCC3, CNOT6, TET2, RALGAPB, STAT3, PTEN, ZMAT3, SLC46A1, E2F7, SNX2, TMEM64, TRUB1,
KIAA1217, TMEM68, PLK2, BRMS1L, MAST4, SLC30A1, SUSD6, IRF2BPL, GNAI1, PRKAB2, PMAIP1

Gene list: PMC9381113-mcr-21-0477 Supplementary File 6 supps6.xlsx-Sheet1-UP
Study: PMC9381113
